Compound: rabeprazole
Species: Homo sapiens
Database: DSigDB
Evidence: text mining of abstracts

Genes named with it (4):
- CYP2C8 (cytochrome P450 family 2 subfamily C member 8): PMID 19940233, 22324425, 22882464, 22108775, 22108775, 24440142
- CYGB (cytoglobin): PMID 20562062, 21139402, 21372537, 21415279, 21118735, 22472213
- ATP4A (ATPase H+/K+ transporting subunit alpha): PMID 20153594, 22475962, 22413883, 24440142, 24121146, 20305682
- HLP (hyperkeratosis lenticularis perstans): PMID 23512128, 23350044, 22313038, 24990333, 24550106
